Organism: Homo sapiens
Source: miEAA, GO Annotations indirect mature

microRNAs (106):
- hsa-miR-9-5p
- hsa-miR-8073
- hsa-miR-511-3p
- hsa-miR-6764-5p
- hsa-miR-221-5p
- hsa-miR-504-3p
- hsa-miR-3681-3p
- hsa-miR-200c-3p
- hsa-miR-3689a-3p
- hsa-miR-130a-3p
- hsa-miR-7-2-3p
- hsa-miR-6791-3p
- hsa-miR-1257
- hsa-miR-1277-5p
- hsa-miR-148b-3p
- hsa-miR-3529-3p
- hsa-miR-744-3p
- hsa-miR-190a-3p
- hsa-miR-4481
- hsa-miR-3666
- hsa-miR-6780a-5p
- hsa-miR-92a-3p
- hsa-miR-4512
- hsa-miR-5688
- hsa-miR-567
- hsa-miR-128-1-5p
- hsa-miR-301a-3p
- hsa-miR-1237-5p
- hsa-miR-3689b-3p
- hsa-miR-542-3p
- hsa-miR-4430
- hsa-miR-1182
- hsa-miR-106a-3p
- hsa-miR-30b-3p
- hsa-miR-660-3p
- hsa-miR-128-2-5p
- hsa-miR-4447
- hsa-miR-320a-3p
- hsa-miR-301b-3p
- hsa-miR-2277-3p
- hsa-miR-216a-3p
- hsa-miR-6848-5p
- hsa-miR-128-3p
- hsa-miR-3135b
- hsa-miR-3120-3p
- hsa-miR-6501-5p
- hsa-miR-1301-3p
- hsa-miR-6846-5p
- hsa-miR-130b-3p
- hsa-miR-593-3p
- hsa-miR-26b-5p
- hsa-miR-367-5p
- hsa-miR-493-5p
- hsa-miR-3185
- hsa-miR-1273h-5p
- hsa-miR-4472
- hsa-miR-7-5p
- hsa-miR-4488
- hsa-miR-1296-3p
- hsa-miR-297
- hsa-miR-4501
- hsa-miR-5011-5p
- hsa-miR-6788-5p
- hsa-miR-6837-5p
- hsa-miR-3652
- hsa-miR-4685-5p
- hsa-miR-4423-5p
- hsa-miR-1915-3p
- hsa-miR-449a
- hsa-miR-5580-3p
- hsa-miR-30c-2-3p
- hsa-miR-5583-3p
- hsa-miR-495-3p
- hsa-miR-6829-3p
- hsa-miR-346
- hsa-miR-6770-5p
- hsa-miR-4517
- hsa-miR-4697-5p
- hsa-miR-3924
- hsa-miR-30c-1-3p
- hsa-miR-6077
- hsa-miR-1258
- hsa-miR-3918
- hsa-miR-3065-5p
- hsa-miR-6867-5p
- hsa-miR-335-5p
- hsa-miR-3689c
- hsa-miR-5579-5p
- hsa-miR-1267
- hsa-miR-223-5p
- hsa-miR-122-5p
- hsa-miR-7-1-3p
- hsa-miR-124-3p
- hsa-miR-4295
- hsa-miR-887-5p
- hsa-miR-660-5p
- hsa-miR-3190-3p
- hsa-miR-1322
- hsa-miR-4745-5p
- hsa-miR-92b-3p
- hsa-miR-6779-5p
- hsa-miR-7854-3p
- hsa-miR-32-5p
- hsa-miR-454-3p
- hsa-miR-4433b-3p
- hsa-miR-6781-5p

microRNA set: elastic fiber assembly (GO:0048251)
